# male gonad development (GO:0008584)

Organism: Homo sapiens
Source: miEAA, GO Annotations indirect mature

microRNAs (731):
hsa-miR-198, hsa-miR-195-3p, hsa-miR-7705, hsa-miR-548aw, hsa-miR-6771-3p, hsa-miR-5196-3p, hsa-miR-6845-3p, hsa-miR-24-3p, hsa-miR-15b-5p, hsa-miR-378a-3p, hsa-miR-3199, hsa-miR-4263, hsa-miR-23a-3p, hsa-miR-29b-3p, hsa-miR-6509-5p, hsa-miR-138-5p, hsa-miR-3187-5p, hsa-miR-892b, hsa-miR-145-5p, hsa-miR-196b-5p, hsa-miR-4291, hsa-miR-149-5p, hsa-miR-335-5p, hsa-miR-4789-3p, hsa-miR-548bb-3p,
hsa-miR-23a-5p, hsa-miR-513a-5p, hsa-miR-6826-3p, hsa-miR-3646, hsa-miR-205-3p, hsa-miR-6829-3p, hsa-miR-3714, hsa-miR-23b-5p, hsa-miR-1323, hsa-miR-548n, hsa-miR-323b-3p, hsa-miR-487b-3p, hsa-miR-137-3p, hsa-miR-34a-5p, hsa-miR-4778-3p, hsa-miR-190a-5p, hsa-miR-651-3p, hsa-miR-367-3p, hsa-miR-564, hsa-miR-548ay-3p, hsa-miR-6083, hsa-miR-106b-5p, hsa-miR-4446-5p, hsa-miR-92b-3p, hsa-miR-519a-3p,
hsa-miR-362-3p, hsa-miR-4777-3p, hsa-miR-511-3p, hsa-miR-324-5p, hsa-miR-8068, hsa-miR-3929, hsa-miR-4670-3p, hsa-miR-6867-5p, hsa-miR-135b-5p, hsa-miR-6862-3p, hsa-miR-504-5p, hsa-miR-6869-5p, hsa-miR-548ak, hsa-miR-26a-5p, hsa-miR-412-3p, hsa-miR-7155-5p, hsa-miR-195-5p, hsa-miR-378i, hsa-miR-8089, hsa-miR-548w, hsa-miR-4307, hsa-miR-6504-3p, hsa-miR-548as-3p, hsa-miR-4638-5p, hsa-miR-4480,
hsa-miR-944, hsa-miR-6826-5p, hsa-miR-4520-2-3p, hsa-miR-5585-3p, hsa-miR-574-5p, hsa-miR-1285-3p, hsa-miR-4325, hsa-miR-561-3p, hsa-miR-6757-3p, hsa-miR-6789-3p, hsa-miR-378a-5p, hsa-miR-2110, hsa-miR-6817-3p, hsa-miR-16-5p, hsa-miR-5589-3p, hsa-miR-6832-3p, hsa-miR-6873-3p, hsa-miR-200b-3p, hsa-miR-136-5p, hsa-miR-4739, hsa-miR-3912-5p, hsa-miR-4728-3p, hsa-miR-4525, hsa-miR-6768-5p, hsa-miR-186-5p,
hsa-miR-372-5p, hsa-miR-5571-5p, hsa-miR-371b-5p, hsa-miR-15a-5p, hsa-miR-548ah-3p, hsa-miR-6884-3p, hsa-miR-6797-3p, hsa-miR-4699-5p, hsa-miR-496, hsa-miR-182-5p, hsa-miR-3129-3p, hsa-miR-203a-3p, hsa-miR-520a-5p, hsa-miR-200a-3p, hsa-miR-5703, hsa-miR-6511b-3p, hsa-miR-6818-5p, hsa-miR-29b-2-5p, hsa-miR-548o-5p, hsa-miR-4434, hsa-miR-548s, hsa-miR-206, hsa-miR-6739-3p, hsa-miR-93-3p, hsa-miR-4323,
hsa-miR-23b-3p, hsa-miR-548bb-5p, hsa-miR-1253, hsa-miR-6514-3p, hsa-miR-34b-5p, hsa-miR-513a-3p, hsa-miR-1304-3p, hsa-miR-8058, hsa-miR-7158-5p, hsa-miR-7156-5p, hsa-miR-6891-5p, hsa-miR-520d-3p, hsa-miR-567, hsa-miR-29b-1-5p, hsa-miR-297, hsa-miR-3156-3p, hsa-miR-199b-5p, hsa-miR-3661, hsa-miR-520e-3p, hsa-miR-181a-2-3p, hsa-miR-140-5p, hsa-miR-3160-5p, hsa-miR-4306, hsa-miR-4690-5p, hsa-miR-544b,
hsa-miR-548t-3p, hsa-miR-615-3p, hsa-miR-675-3p, hsa-miR-432-5p, hsa-miR-6746-5p, hsa-miR-495-3p, hsa-miR-1202, hsa-miR-2115-3p, hsa-miR-8075, hsa-miR-4427, hsa-miR-542-3p, hsa-miR-3668, hsa-miR-4653-3p, hsa-miR-5003-5p, hsa-miR-3065-5p, hsa-miR-656-5p, hsa-miR-383-3p, hsa-miR-548h-3p, hsa-miR-548aq-5p, hsa-miR-377-5p, hsa-miR-373-5p, hsa-miR-200c-3p, hsa-miR-4701-3p, hsa-miR-6504-5p, hsa-miR-302d-3p,
hsa-miR-7847-3p, hsa-miR-548az-5p, hsa-miR-6086, hsa-miR-508-5p, hsa-miR-30b-5p, hsa-miR-548f-5p, hsa-miR-4635, hsa-miR-205-5p, hsa-miR-3926, hsa-miR-98-5p, hsa-miR-4680-3p, hsa-miR-525-5p, hsa-miR-4423-5p, hsa-miR-616-5p, hsa-miR-4328, hsa-miR-1262, hsa-miR-5187-3p, hsa-miR-193a-5p, hsa-miR-4451, hsa-miR-4510, hsa-miR-548j-5p, hsa-miR-141-3p, hsa-miR-6831-5p, hsa-miR-9-5p, hsa-miR-3143,
hsa-miR-519b-3p, hsa-miR-4802-3p, hsa-miR-6769b-3p, hsa-miR-548t-5p, hsa-miR-4279, hsa-miR-7159-3p, hsa-miR-552-3p, hsa-miR-199a-5p, hsa-miR-340-5p, hsa-miR-6511a-3p, hsa-miR-10a-5p, hsa-miR-6781-3p, hsa-miR-519d-3p, hsa-miR-4452, hsa-miR-637, hsa-miR-548c-5p, hsa-miR-485-5p, hsa-miR-548h-5p, hsa-miR-922, hsa-miR-515-5p, hsa-miR-3620-3p, hsa-miR-4772-3p, hsa-miR-6127, hsa-miR-31-5p, hsa-miR-3153,
hsa-miR-4469, hsa-miR-765, hsa-miR-607, hsa-miR-6807-5p, hsa-miR-6870-5p, hsa-miR-7160-5p, hsa-miR-4530, hsa-miR-122b-5p, hsa-miR-29c-5p, hsa-miR-6077, hsa-miR-4258, hsa-miR-6833-3p, hsa-miR-378d, hsa-miR-4691-5p, hsa-miR-27a-3p, hsa-miR-190a-3p, hsa-miR-20b-5p, hsa-miR-4649-3p, hsa-miR-548x-5p, hsa-miR-30e-5p, hsa-miR-326, hsa-miR-520a-3p, hsa-miR-378f, hsa-miR-4645-5p, hsa-miR-484,
hsa-miR-6873-5p, hsa-miR-5189-5p, hsa-miR-6865-3p, hsa-miR-3612, hsa-miR-6770-5p, hsa-miR-3910, hsa-miR-30e-3p, hsa-miR-548i, hsa-miR-302d-5p, hsa-miR-8485, hsa-miR-148b-3p, hsa-miR-6854-5p, hsa-miR-6761-5p, hsa-miR-1236-3p, hsa-miR-4644, hsa-miR-409-3p, hsa-miR-6849-5p, hsa-miR-6895-3p, hsa-miR-548at-3p, hsa-miR-4726-3p, hsa-miR-612, hsa-miR-6133, hsa-miR-664a-5p, hsa-miR-376a-5p, hsa-miR-128-3p,
hsa-miR-7-2-3p, hsa-miR-6809-3p, hsa-miR-6892-3p, hsa-miR-449c-5p, hsa-miR-20a-5p, hsa-miR-483-3p, hsa-miR-365a-5p, hsa-miR-372-3p, hsa-miR-374a-5p, hsa-miR-592, hsa-miR-4264, hsa-miR-3619-5p, hsa-miR-214-5p, hsa-miR-885-5p, hsa-miR-4768-5p, hsa-miR-6890-3p, hsa-miR-30d-5p, hsa-let-7c-3p, hsa-miR-4800-3p, hsa-miR-1238-3p, hsa-miR-5001-3p, hsa-miR-3074-5p, hsa-miR-193a-3p, hsa-miR-365b-3p, hsa-miR-520b-3p,
hsa-miR-548d-5p, hsa-miR-8052, hsa-miR-4722-3p, hsa-miR-599, hsa-miR-4723-3p, hsa-miR-877-3p, hsa-miR-520c-3p, hsa-miR-1283, hsa-miR-320a-3p, hsa-miR-365b-5p, hsa-miR-4698, hsa-miR-4704-5p, hsa-miR-4665-5p, hsa-miR-3175, hsa-miR-548j-3p, hsa-miR-3180-5p, hsa-miR-526b-5p, hsa-miR-33a-3p, hsa-miR-506-3p, hsa-miR-4271, hsa-miR-376a-3p, hsa-miR-4794, hsa-miR-302b-3p, hsa-miR-559, hsa-miR-8085,
hsa-miR-3919, hsa-miR-6731-5p, hsa-miR-4693-3p, hsa-miR-1279, hsa-miR-302e, hsa-miR-6840-3p, hsa-miR-491-5p, hsa-miR-212-3p, hsa-miR-8063, hsa-miR-510-3p, hsa-miR-188-3p, hsa-miR-425-3p, hsa-miR-1827, hsa-miR-3150b-3p, hsa-miR-4673, hsa-miR-5688, hsa-miR-1200, hsa-miR-6787-3p, hsa-miR-6882-5p, hsa-miR-7850-5p, hsa-miR-3619-3p, hsa-miR-5010-5p, hsa-miR-583, hsa-miR-302a-3p, hsa-miR-5004-3p,
hsa-miR-548al, hsa-miR-4793-5p, hsa-miR-196a-3p, hsa-miR-642a-5p, hsa-miR-6514-5p, hsa-miR-144-3p, hsa-miR-218-5p, hsa-miR-3941, hsa-miR-4438, hsa-miR-330-5p, hsa-miR-1183, hsa-miR-154-3p, hsa-miR-891b, hsa-miR-190b-5p, hsa-miR-943, hsa-miR-548ac, hsa-miR-4478, hsa-miR-7849-3p, hsa-miR-17-5p, hsa-miR-4799-5p, hsa-miR-524-5p, hsa-miR-1825, hsa-miR-761, hsa-miR-153-5p, hsa-miR-5006-5p,
hsa-miR-661, hsa-miR-7110-3p, hsa-miR-154-5p, hsa-miR-122-3p, hsa-miR-6851-5p, hsa-miR-7703, hsa-miR-5583-5p, hsa-miR-3173-3p, hsa-miR-378h, hsa-miR-3681-5p, hsa-miR-183-3p, hsa-miR-4504, hsa-miR-365a-3p, hsa-miR-16-2-3p, hsa-miR-135a-5p, hsa-miR-7977, hsa-miR-124-3p, hsa-miR-363-3p, hsa-miR-548o-3p, hsa-miR-1185-1-3p, hsa-miR-155-3p, hsa-miR-549a-3p, hsa-miR-338-3p, hsa-miR-619-3p, hsa-miR-101-5p,
hsa-miR-3679-3p, hsa-miR-2467-3p, hsa-miR-548d-3p, hsa-miR-8077, hsa-miR-410-3p, hsa-miR-543, hsa-miR-25-3p, hsa-let-7b-5p, hsa-miR-548am-3p, hsa-miR-433-3p, hsa-miR-101-3p, hsa-miR-6764-5p, hsa-miR-4305, hsa-miR-221-3p, hsa-miR-6785-5p, hsa-miR-891a-5p, hsa-miR-6777-3p, hsa-miR-2355-5p, hsa-miR-140-3p, hsa-miR-6727-3p, hsa-miR-30c-2-3p, hsa-miR-6860, hsa-miR-548ap-5p, hsa-miR-4696, hsa-miR-5692c,
hsa-miR-302c-3p, hsa-miR-1910-3p, hsa-miR-578, hsa-miR-4789-5p, hsa-miR-3152-5p, hsa-miR-7151-3p, hsa-miR-665, hsa-miR-5698, hsa-miR-6511a-5p, hsa-miR-6849-3p, hsa-miR-548an, hsa-miR-6733-5p, hsa-miR-338-5p, hsa-miR-106a-5p, hsa-miR-147a, hsa-miR-1292-3p, hsa-miR-576-5p, hsa-miR-153-3p, hsa-miR-3924, hsa-miR-1275, hsa-miR-93-5p, hsa-miR-181c-5p, hsa-miR-6516-5p, hsa-miR-942-3p, hsa-miR-152-3p,
hsa-miR-5010-3p, hsa-miR-21-5p, hsa-miR-361-5p, hsa-miR-891a-3p, hsa-miR-4756-5p, hsa-miR-4784, hsa-miR-631, hsa-miR-383-5p, hsa-miR-6747-3p, hsa-miR-155-5p, hsa-miR-939-3p, hsa-miR-3685, hsa-miR-548y, hsa-miR-1295b-5p, hsa-miR-4725-3p, hsa-miR-589-3p, hsa-miR-548ap-3p, hsa-miR-570-3p, hsa-miR-520h, hsa-miR-3185, hsa-miR-4284, hsa-miR-519c-3p, hsa-miR-548ax, hsa-miR-374c-5p, hsa-miR-222-5p,
hsa-miR-1252-3p, hsa-miR-32-5p, hsa-miR-3189-5p, hsa-miR-26b-5p, hsa-miR-6868-3p, hsa-miR-4443, hsa-miR-4728-5p, hsa-miR-6871-5p, hsa-miR-6739-5p, hsa-miR-6736-5p, hsa-miR-183-5p, hsa-miR-1266-3p, hsa-miR-6124, hsa-miR-3166, hsa-miR-1307-3p, hsa-miR-4762-3p, hsa-miR-29c-3p, hsa-miR-548z, hsa-miR-548b-5p, hsa-miR-1256, hsa-miR-517-5p, hsa-miR-5011-5p, hsa-miR-548as-5p, hsa-miR-6797-5p, hsa-miR-7152-5p,
hsa-miR-222-3p, hsa-miR-548ar-5p, hsa-miR-5684, hsa-miR-497-3p, hsa-miR-2682-5p, hsa-miR-548aj-3p, hsa-miR-3613-3p, hsa-miR-548au-3p, hsa-miR-1915-3p, hsa-miR-6827-3p, hsa-miR-324-3p, hsa-miR-3064-3p, hsa-miR-6720-5p, hsa-miR-4637, hsa-miR-3684, hsa-miR-371a-5p, hsa-miR-4641, hsa-miR-2054, hsa-miR-422a, hsa-miR-6512-3p, hsa-miR-6130, hsa-miR-4723-5p, hsa-miR-215-5p, hsa-miR-642b-3p, hsa-miR-6741-3p,
hsa-miR-633, hsa-miR-6778-3p, hsa-miR-622, hsa-miR-6856-5p, hsa-miR-129-1-3p, hsa-miR-548am-5p, hsa-miR-432-3p, hsa-miR-3183, hsa-miR-4682, hsa-miR-331-5p, hsa-miR-6878-5p, hsa-miR-744-3p, hsa-miR-6794-5p, hsa-miR-4293, hsa-miR-105-5p, hsa-miR-6786-3p, hsa-miR-498-5p, hsa-miR-6893-5p, hsa-miR-6749-3p, hsa-miR-3942-3p, hsa-miR-6760-5p, hsa-miR-6872-5p, hsa-miR-142-5p, hsa-miR-4273, hsa-miR-5692a,
hsa-miR-499a-3p, hsa-miR-4490, hsa-miR-499b-3p, hsa-miR-4715-3p, hsa-miR-3124-3p, hsa-miR-125b-1-3p, hsa-miR-6129, hsa-miR-329-3p, hsa-miR-548ay-5p, hsa-miR-181b-5p, hsa-miR-340-3p, hsa-miR-6758-5p, hsa-miR-1321, hsa-miR-6883-5p, hsa-miR-4755-3p, hsa-miR-3973, hsa-miR-624-3p, hsa-miR-375-3p, hsa-miR-548ae-5p, hsa-miR-7-5p, hsa-miR-4707-3p, hsa-miR-3149, hsa-miR-106a-3p, hsa-miR-3064-5p, hsa-miR-3615,
hsa-miR-2682-3p, hsa-miR-130b-3p, hsa-miR-4662a-5p, hsa-miR-5693, hsa-miR-548a-5p, hsa-miR-3194-3p, hsa-miR-4460, hsa-miR-185-5p, hsa-miR-6881-3p, hsa-miR-4720-3p, hsa-miR-4324, hsa-miR-3689d, hsa-miR-3121-5p, hsa-miR-548aa, hsa-miR-148a-3p, hsa-miR-132-3p, hsa-miR-3151-3p, hsa-miR-889-5p, hsa-miR-5691, hsa-miR-4684-3p, hsa-miR-30c-1-3p, hsa-miR-6792-3p, hsa-miR-30a-3p, hsa-miR-4524b-3p, hsa-miR-6507-5p,
hsa-miR-603, hsa-miR-548x-3p, hsa-miR-518a-5p, hsa-miR-181a-5p, hsa-miR-381-3p, hsa-miR-520g-3p, hsa-miR-4668-3p, hsa-miR-5007-3p, hsa-miR-548ab, hsa-miR-378c, hsa-miR-660-3p, hsa-miR-6884-5p, hsa-miR-4700-5p, hsa-miR-298, hsa-miR-4252, hsa-miR-129-5p, hsa-miR-7111-5p, hsa-miR-493-3p, hsa-miR-1226-3p, hsa-miR-766-3p, hsa-miR-3690, hsa-miR-6791-3p, hsa-miR-4445-3p, hsa-miR-3972, hsa-miR-16-1-3p,
hsa-miR-30a-5p, hsa-miR-4722-5p, hsa-miR-6780b-5p, hsa-miR-6076, hsa-miR-373-3p, hsa-miR-1185-2-3p, hsa-miR-1227-3p, hsa-miR-488-5p, hsa-miR-378e, hsa-miR-548g-5p, hsa-miR-655-3p, hsa-miR-5586-3p, hsa-miR-625-5p, hsa-miR-1249-5p, hsa-miR-4524a-3p, hsa-miR-6805-3p, hsa-miR-4772-5p, hsa-miR-1229-3p, hsa-miR-2276-5p, hsa-miR-4668-5p, hsa-miR-650, hsa-miR-129-2-3p, hsa-miR-4520-3p, hsa-miR-582-5p, hsa-miR-423-5p,
hsa-miR-670-3p, hsa-miR-6811-3p, hsa-miR-548ao-5p, hsa-miR-1912-3p, hsa-miR-1468-3p, hsa-miR-455-3p, hsa-miR-500b-3p, hsa-miR-6788-5p, hsa-miR-4667-5p, hsa-miR-192-5p, hsa-miR-1247-5p, hsa-miR-4529-3p, hsa-miR-4301, hsa-miR-4531, hsa-miR-146a-5p, hsa-miR-146b-5p, hsa-miR-31-3p, hsa-miR-3148, hsa-miR-4796-3p, hsa-miR-4716-3p, hsa-miR-1-3p, hsa-miR-7-1-3p, hsa-miR-3121-3p, hsa-miR-568, hsa-miR-4455,
hsa-miR-548ae-3p, hsa-miR-204-5p, hsa-miR-942-5p, hsa-miR-6499-3p, hsa-miR-214-3p, hsa-miR-519e-5p, hsa-miR-6771-5p, hsa-miR-3117-5p, hsa-miR-196a-5p, hsa-miR-149-3p, hsa-miR-3927-3p, hsa-miR-3163, hsa-miR-378b, hsa-miR-605-5p, hsa-miR-30d-3p, hsa-miR-548c-3p, hsa-miR-10b-5p, hsa-miR-642a-3p, hsa-miR-429, hsa-miR-4727-3p, hsa-miR-4516, hsa-miR-19b-3p, hsa-miR-526b-3p, hsa-miR-3658, hsa-miR-92a-2-5p,
hsa-miR-4774-5p, hsa-miR-6784-3p, hsa-miR-6814-3p, hsa-miR-5009-5p, hsa-miR-92a-3p, hsa-miR-516a-3p, hsa-miR-302b-5p, hsa-miR-5193, hsa-miR-532-3p, hsa-miR-4776-5p, hsa-miR-548ah-5p, hsa-miR-4793-3p, hsa-miR-548ad-5p, hsa-miR-4724-5p, hsa-miR-19a-3p, hsa-miR-1277-5p, hsa-miR-548aq-3p, hsa-miR-548aj-5p, hsa-miR-6808-5p, hsa-miR-7978, hsa-miR-548au-5p, hsa-miR-3609, hsa-miR-193b-3p, hsa-miR-527, hsa-miR-940,
hsa-miR-6836-3p, hsa-miR-223-5p, hsa-miR-30c-5p, hsa-miR-5692b, hsa-miR-5701, hsa-miR-1976
